Organism: Caenorhabditis elegans
Source: WormBase development annotations

Genes expressed at this stage: WBPaper00040986 (5):
egl-27, end-1, end-3, med-2, ref-1

Life stage: 102 min post first-cleavage Ce
The time period encompassing the 102nd minute post first cleavage at 20 Centigrade with respect to Sulston's lineage tree.
Identifier: WBls:0000213
Parent terms: is a occurrent; is a C. elegans life stage occurring during gastrulation; part of gastrulating embryo Ce
